Boselaphus tragocamelus: curated Gene Ontology annotations
Source: UniProt-GOA
Evidence codes: ISS sequence or structural similarity

copper ion binding (molecular function, GO:0005507)
- PRNP (Major prion protein): enables, ISS

cytochrome-c oxidase activity (molecular function, GO:0004129)
- MT-CO2 (Cytochrome c oxidase subunit 2): enables, ISS; contributes to, ISS

cytokine activity (molecular function, GO:0005125)
- IL18 (Interleukin-18): enables, ISS

interleukin-18 receptor binding (molecular function, GO:0045515)
- IL18: enables, ISS

lipopolysaccharide immune receptor activity (molecular function, GO:0001875)
- TLR4 (Toll-like receptor 4): enables, ISS

Golgi apparatus (cellular component, GO:0005794)
- TLR2 (Toll-like receptor 2): located in, ISS
- PRNP: located in, ISS

early endosome (cellular component, GO:0005769)
- TLR4: located in, ISS
- TLR3 (Toll-like receptor 3): located in, ISS

endosome membrane (cellular component, GO:0010008)
- TLR3: located in, ISS

extracellular region (cellular component, GO:0005576)
- IL18: located in, ISS

lipopolysaccharide receptor complex (cellular component, GO:0046696)
- TLR4: part of, ISS

membrane (cellular component, GO:0016020)
- TLR2: located in, ISS

membrane raft (cellular component, GO:0045121)
- TLR2: located in, ISS
- PRNP: colocalizes with, ISS

mitochondrial inner membrane (cellular component, GO:0005743)
- MT-CYB (Cytochrome b): located in, ISS
- MT-CO2: located in, ISS

plasma membrane (cellular component, GO:0005886)
- PRNP: located in, ISS
- TLR4: located in, ISS

respiratory chain complex IV (cellular component, GO:0045277)
- MT-CO2: part of, ISS

cellular response to diacyl bacterial lipopeptide (biological process, GO:0071726)
- TLR2: involved in, ISS

cellular response to triacyl bacterial lipopeptide (biological process, GO:0071727)
- TLR2: involved in, ISS

defense response to Gram-positive bacterium (biological process, GO:0050830)
- IL18: involved in, ISS

detection of lipopolysaccharide (biological process, GO:0032497)
- TLR4: involved in, ISS

establishment of skin barrier (biological process, GO:0061436)
- IL18: involved in, ISS

interleukin-18-mediated signaling pathway (biological process, GO:0035655)
- IL18: involved in, ISS

necroptotic signaling pathway (biological process, GO:0097527)
- TNF (Tumor necrosis factor): involved in, ISS

positive regulation of NLRP3 inflammasome complex assembly (biological process, GO:1900227)
- TLR4: involved in, ISS

positive regulation of T-helper 1 cell cytokine production (biological process, GO:2000556)
- IL18: involved in, ISS

positive regulation of apoptotic process (biological process, GO:0043065)
- TNF: involved in, ISS

positive regulation of inflammatory response (biological process, GO:0050729)
- IL18: involved in, ISS

positive regulation of interleukin-1 beta production (biological process, GO:0032731)
- TLR4: involved in, ISS

positive regulation of macroautophagy (biological process, GO:0016239)
- IL4 (Interleukin-4): involved in, ISS

positive regulation of type II interferon production (biological process, GO:0032729)
- IL18: involved in, ISS

vascular endothelial growth factor production (biological process, GO:0010573)
- TNF: involved in, ISS
